Organism: Homo sapiens
Source: DGIdb

Targets (4):
- CA1 (carbonic anhydrase 1): TTD
- CA2 (carbonic anhydrase 2): TTD
- CA6 (carbonic anhydrase 6): TTD
- CA12 (carbonic anhydrase 12): TTD

Compound: Salicyclic acid
